TG(18:4(6Z,9Z,12Z,15Z)/22:5(7Z,10Z,13Z,16Z,19Z)/22:6(4Z,7Z,10Z,13Z,16Z,19Z))
Homo sapiens, Harmonizome dataset HMDB Metabolites of Enzymes

Link: http://www.hmdb.ca/metabolites/HMDB55523
Set type: metabolite
Association: protein-metabolite associations by manual literature curation
Measurement: association by literature curation

Genes (34):
APOA1, APOA4, APOA5, APOB, APOC3, APOE, CD36, CEL, CES1, CETP, CPT1A, CPT1B, CPT2, DGAT1, DGAT2, LIPA, LIPC, LIPE, LIPF, LIPG, LPL, MGLL, MOGAT1, MOGAT2, MOGAT3,
MTTP, P4HB, PLB1, PNLIP, PNLIPRP1, PNLIPRP2, PNPLA3, PNPLA4, SLC27A1
